Disease: ovarian dysgenesis 9
Species: Homo sapiens
Database: Alliance of Genome Resources disease annotations
Description: A 46 XX gonadal dysgenesis characterized by severe nonsyndromic primary ovarian insufficiency with primary amenorrhea, hypoplastic or absent ovaries, and delayed bone age that has material basis in homozygous mutation in the SPIDR gene on chromosome 8q11.
Identifier: DOID:0061013
Synonyms: ODG9
Parent terms: is a autosomal recessive disease; is a 46 XX gonadal dysgenesis
Evidence codes: IAGP association of genotype and phenotype

Associated genes (1):
- SPIDR (scaffold protein involved in DNA repair): implicated, IAGP
